Organism: Homo sapiens
Source: Harmonizome dataset Pathway Commons Protein-Protein Interactions
Set type: interacting protein
Association: protein-protein associations from low-throughput or high-throughput protein-protein interaction data
Measurement: association by data aggregation

Genes (1502):
A2ML1, AARS1, ABCD1, ABCE1, ABLIM1, ABLIM3, ABR, ACAP2, ACAT1, ACLY, ACO2, ACOT11, ACOT8, ACP1, ACSM3, ACTA1, ACTA2, ACTB, ACTC1, ACTG1, ACTG2, ACTN1, ACTN2, ACTN3, ACTN4,
ACTR2, ACTR3, ADAM10, ADAMTSL4, ADAR, ADISSP, ADK, ADRM1, AFG3L2, AGFG1, AGK, AGO1, AGO3, AGPAT5, AHCY, AHNAK, AIDA, AIMP1, AIMP2, AK2, AKAP11, AKR7A2, AKT1, AKT1S1, ALAD,
ALDH18A1, ALDH1L2, ALDH2, ALDOA, ALYREF, ANKHD1, ANKRD11, ANKRD17, ANP32A, ANP32B, ANXA1, ANXA11, ANXA2, ANXA3, ANXA4, ANXA5, ANXA6, ANXA7, ANXA9, AP1B1, AP1G1, AP1M2, AP2A1, AP2B1, AP2M1,
AP2S1, AP3B1, AP3D1, APEH, APOE, APRT, ARAP1, ARCN1, ARF1, ARF4, ARF5, ARHGAP35, ARHGAP4, ARHGAP8, ARHGEF10L, ARHGEF2, ARHGEF7, ARL1, ARL2, ARL6IP1, ARL8A, ARNT, ARPC1A, ARPC2, ARPC3,
ARPC4, ARPC5, ASAH1, ASNS, ASPSCR1, ATAD1, ATAD3A, ATAD3C, ATG5, ATG7, ATL3, ATM, ATP1A1, ATP1A2, ATP1A3, ATP1A4, ATP2A1, ATP2A2, ATP2A3, ATP2B1, ATP2B2, ATP2B3, ATP2B4, ATP4A, ATP5F1A,
ATP5F1B, ATP5F1C, ATP5ME, ATP5PO, ATP6V0C, ATP6V0D1, ATP6V1A, ATP6V1B2, ATP6V1C1, ATP6V1C2, ATP6V1D, ATP6V1E1, ATP6V1G1, ATP6V1H, ATXN10, ATXN2L, AURKA, AZGP1, BABAM2, BAG6, BASP1, BAZ1A, BAZ1B, BCAP29, BCAP31,
BCCIP, BCL2, BCLAF1, BET1, BHLHE40, BIN1, BLOC1S5, BLOC1S6, BLVRB, BOLA2, BRCA1, BUB3, BYSL, BZW2, C1QBP, CAB39, CACYBP, CAD, CADPS2, CALM1, CALR, CAMK2D, CAND1, CANX, CAP1,
CAPN1, CAPN2, CAPNS1, CAPRIN1, CAPZA1, CAPZB, CARD9, CARS1, CASK, CAT, CBL, CBLB, CBR1, CBX3, CCAR1, CCDC50, CCDC85B, CCDC85C, CCM2L, CCNB1, CCND1, CCND3, CCT2, CCT3, CCT4,
CCT5, CCT6A, CCT7, CCT8, CD2AP, CD59, CDC34, CDC37, CDC42, CDC42BPB, CDC5L, CDCA2, CDIPT, CDK1, CDK4, CDK5, CDKN1B, CDKN2A, CENPV, CFL1, CFL2, CHCHD2, CHCHD3, CHD3, CHD4,
CHI3L1, CHMP1A, CHMP1B, CHMP2A, CHMP4B, CHMP5, CHP1, CIRBP, CISD2, CKAP4, CKAP5, CKB, CLGN, CLIC1, CLTA, CLTC, CMAS, CNBP, CNN2, CNOT1, CNOT10, CNOT11, CNOT3, CNPY3, CNST,
COASY, COG3, COG4, COLGALT1, COMMD3, COPA, COPB1, COPB2, COPE, COPG1, COPG2, COPZ1, CORO1B, CORO1C, CORO7, CPNE1, CPNE3, CPSF6, CPSF7, CPT1A, CPVL, CRKL, CSDE1, CSE1L, CSNK1A1,
CSNK2A1, CSNK2A2, CSNK2B, CSTA, CSTF3, CTNNB1, CTNND1, CTPS1, CTPS2, CTSD, CTSH, CTTN, CUL3, CUL4A, CUL4B, CYFIP1, CYFIP2, CYRIA, CYRIB, DAP3, DAPK3, DARS1, DAZAP1, DBN1, DCAF1,
DCTN2, DCTN3, DDA1, DDB1, DDOST, DDX1, DDX17, DDX18, DDX21, DDX39B, DDX3X, DDX42, DDX5, DDX6, DECR1, DENR, DGKK, DGKQ, DHCR24, DHCR7, DHX15, DHX16, DHX30, DHX57, DHX9,
DIAPH1, DIDO1, DIMT1, DIRAS2, DLD, DLST, DNAAF10, DNAJA1, DNAJA2, DNAJC7, DNAJC9, DNM1, DNM1L, DNM2, DNM3, DNMBP, DNMT1, DOCK1, DOCK5, DOCK6, DOCK8, DPYSL2, DRG1, DST, DUSP3,
DUT, DVL1, DVL2, DVL3, DYNC1H1, DYNC1I2, DYNC1LI2, DYNLL1, EBNA1BP2, ECSIT, EDC4, EED, EEF1A1, EEF1A1P5, EEF1A2, EEF1B2, EEF1D, EEF1E1, EEF1G, EEF2, EFTUD2, EGFR, EHD1, EHD4, EIF2B1,
EIF2B2, EIF2B3, EIF2B4, EIF2B5, EIF2D, EIF2S1, EIF3A, EIF3B, EIF3C, EIF3CL, EIF3D, EIF3E, EIF3F, EIF3H, EIF3I, EIF3K, EIF3L, EIF3M, EIF4A1, EIF4A2, EIF4A3, EIF4E, EIF4EBP3, EIF4G1, EIF4G2,
EIF4G3, EIF4H, EIF5A, EIF5A2, EIF5AL1, ELAVL1, ELMO2, ELMO3, EMD, ENO1, EPB41L2, EPHA2, EPPK1, EPRS1, EPS15L1, EPS8, EPS8L2, EPS8L3, ERBIN, ERGIC1, ERGIC3, ERH, ERLIN1, ERLIN2, ESD,
ESYT1, ESYT2, ETF1, EWSR1, EXOC1, EXOC2, EXOC3, EXOC4, EXOC5, EXOC6, EXOC7, EXOC8, FAF1, FAF2, FAM151B, FAR1, FARSB, FASN, FBL, FDFT1, FERMT3, FGD4, FKBP4, FKBP8, FLII,
FLNA, FLNB, FLNC, FLOT1, FNBP1L, FNTA, FRMPD3, FSCN1, FUBP1, FUBP3, FUS, G3BP1, GAA, GALK1, GANAB, GAPDH, GARS1, GART, GBF1, GCN1, GDI2, GFPT1, GFPT2, GGCT, GIGYF2,
GLRX3, GLYR1, GMFB, GMPS, GNA11, GNA12, GNA13, GNAI1, GNAI2, GNAI3, GNAL, GNAO1, GNAS, GNAT3, GNB1, GNB1L, GOLGA7, GOLIM4, GOLPH3, GOPC, GOSR1, GOSR2, GP1BB, GPC4, GPRC5A,
GRB2, GRIPAP1, GRK2, GRK3, GRWD1, GSK3B, GSN, GSTK1, GSTM1, GSTM3, GSTP1, GTF2B, GTF2I, GTF3C3, H1-1, H1-10, H1-2, H1-3, H1-4, H1-5, H1-6, H2AC19, H2AJ, H2BC13, H2BC15,
H2BC21, H2BC9, H3-4, H3C2, H4C6, HADHA, HADHB, HARS1, HAT1, HBA2, HBE1, HBG1, HBG2, HBZ, HCFC1, HDAC7, HEATR1, HEATR3, HGS, HIP1, HIP1R, HK2, HLA-C, HMGA1, HMGB1,
HMGB2, HNRNPA0, HNRNPA1, HNRNPA2B1, HNRNPA3, HNRNPAB, HNRNPC, HNRNPD, HNRNPDL, HNRNPF, HNRNPH1, HNRNPH2, HNRNPH3, HNRNPK, HNRNPL, HNRNPM, HNRNPR, HNRNPU, HOOK1, HP1BP3, HSD17B10, HSP90AA1, HSP90AA2P, HSP90AA4P, HSP90AB1,
HSP90AB2P, HSP90AB4P, HSP90B1, HSPA1B, HSPA1L, HSPA4, HSPA5, HSPA6, HSPA8, HSPA9, HSPB1, HSPD1, HSPE1, HSPH1, HTRA1, HTT, IARS1, IDH1, IDH2, IGF2BP1, IGF2BP2, IGF2R, IGHG1, IKBIP, IKBKB,
IKBKG, ILF2, ILF3, ILKAP, IMMT, IMPDH2, INPPL1, INTS1, INTS6, IPCEF1, IPO5, IPO7, IPO8, IPO9, IQGAP1, IQGAP2, IQGAP3, IRS4, IST1, ITCH, ITGA4, ITGA5, ITGB1, ITGB2, ITPR3,
ITSN2, JAK1, KARS1, KAT8, KCMF1, KCTD12, KDM1A, KHSRP, KIDINS220, KIF18A, KIF1A, KIF20B, KIF2A, KIF2C, KIF4A, KIF5A, KIF5B, KIF5C, KIFC1, KLC1, KLC2, KLC4, KMT2E, KPNA2, KPNB1,
KRT1, KRT10, KRT16, KRT17, KRT18, KRT19, KRT2, KRT6A, KRT7, KRT8, KRT9, KTN1, LAMP1, LANCL1, LARP1, LARS1, LBR, LCP1, LDHA, LDHB, LGALS1, LGMN, LGR5, LIMA1, LIN7C,
LMAN2, LMNA, LMNB1, LMO7, LMTK2, LONP1, LPCAT1, LPCAT2, LRCH4, LRP10, LRPPRC, LRRC59, LRRC8C, LRRFIP2, LSM3, LUC7L2, LUZP1, LYPLA1, LYPLA2, M6PR, MACF1, MACROD1, MACROH2A1, MAD2L1, MAMDC2,
MAP2K3, MAP2K4, MAP4, MAPK1, MAPK14, MAPK3, MAPK7, MAPK8, MAPK8IP3, MAPKAPK3, MAPRE1, MARCKS, MARK2, MARS1, MATR3, MAX, MBNL1, MCM2, MCM3, MCM4, MCM5, MCM6, MCM7, MDH2, MDM4,
MDN1, MEMO1, MIF, MISP, MKI67, MOGS, MOSPD2, MPRIP, MRPL12, MRPL17, MRPL19, MRPL43, MRPS22, MRPS23, MRPS28, MRPS35, MRTO4, MSH2, MSN, MTA2, MTHFD1, MTOR, MTREX, MVK, MVP,
MYBBP1A, MYC, MYH10, MYH14, MYH9, MYL12A, MYL4, MYL6, MYO18A, MYO1A, MYO1B, MYO1C, MYO1E, MYO1F, MYO3B, MYO6, MYO7B, MYOF, NAA15, NAA38, NACA, NAP1L1, NAPA, NAPG, NASP,
NAT10, NCAPG, NCKAP1L, NCOR1, NCSTN, NDUFA2, NDUFS1, NDUFS3, NEK9, NEXN, NIBAN1, NIBAN2, NOMO1, NONO, NOP56, NPM1, NQO1, NQO2, NRAS, NRBP1, NRDC, NRF1, NSF, NSMCE3, NSUN2,
NTPCR, NUAK1, NUCLEOLIN, NUDC, NUDT21, NUP155, NUP205, NUP210, NUP214, NUP50, NUP93, OBSL1, OGDH, OGDHL, OGT, OLA1, OPLAH, OSBP, OSBPL10, OTULINL, PABPC1, PABPC3, PABPC4, PAFAH1B3, PAICS,
PAN2, PAPOLA, PARD3, PARP1, PAWR, PCBP1, PCBP2, PCBP3, PCM1, PCMT1, PDCD10, PDCD4, PDCD6, PDCD6IP, PDHA1, PDHB, PDIA6, PDLIM7, PDRG1, PDS5A, PDS5B, PES1, PFDN2, PFDN6, PFKL,
PFKP, PFN1, PGAM1, PGAM2, PGAM4, PGAM5, PGGT1B, PGK1, PHB1, PHB2, PHF5A, PHGDH, PI4KA, PICALM, PIH1D1, PIK3C2B, PIK3CA, PIK3R1, PIK3R2, PIN1, PITPNA, PITPNB, PKM, PKN2, PLA2G4A,
PLA2G4B, PLAA, PLEC, PLEK2, PLEKHA2, PLEKHA5, PLEKHA7, PLEKHF2, PLEKHG3, PLEKHH1, PLIN1, PLIN3, PLK1, PLOD1, PLS1, PLS3, PMVK, PNP, POLD1, POLDIP2, POLR2C, POLR2E, POLR2H, PPA1, PPA2,
PPIA, PPID, PPIH, PPIL1, PPM1A, PPP1CA, PPP1CC, PPP1R10, PPP1R11, PPP1R12A, PPP1R12B, PPP1R12C, PPP1R13B, PPP1R13L, PPP1R15A, PPP1R16A, PPP1R18, PPP1R2, PPP1R3B, PPP1R7, PPP1R8, PPP1R9A, PPP1R9B, PPP2CA, PPP2CB,
PPP2R1A, PPP2R2A, PPP3CA, PPP3CB, PPP4R3A, PPP5C, PPP6R3, PPT1, PRAF2, PRDX1, PRDX2, PRDX3, PRDX6, PRICKLE3, PRKAB1, PRKACA, PRKACB, PRKAG1, PRKAR2A, PRKCD, PRKDC, PRMT1, PRMT5, PRPF19, PRPF3,
PRPF8, PRR4, PRRC2C, PSEN1, PSMA1, PSMA3, PSMA4, PSMA5, PSMA6, PSMA7, PSMB1, PSMB2, PSMB6, PSMC3, PSMC4, PSMC5, PSMC6, PSMD1, PSMD11, PSMD12, PSMD13, PSMD14, PSMD2, PSMD3, PSMD6,
PSMD7, PSMD9, PSME3, PTBP1, PTGES3, PTK2, PTK2B, PTMA, PTOV1, PTP4A1, PTPN1, PTPN11, PTPN23, PUM1, PYCR1, QARS, QKI, RAB10, RAB11B, RAB13, RAB14, RAB17, RAB18, RAB19, RAB1A,
RAB21, RAB23, RAB2A, RAB33B, RAB35, RAB3GAP1, RAB43, RAB5A, RAB5B, RAB5C, RAB6A, RAB7A, RAB8A, RAB9A, RABAC1, RABEP1, RABL3, RABL6, RAC1, RAC2, RACGAP1, RACK1, RAI14, RALA, RALB,
RALY, RAN, RANBP1, RANBP17, RANGAP1, RAP1A, RAP1B, RAP1GDS1, RAP2B, RAPGEF4, RARS1, RASL11A, RASSF7, RASSF8, RASSF9, RAVER1, RB1, RBBP4, RBBP7, RBM14, RBM3, RBM4, RBMX, RBX1, RCC2,
RFC4, RHEB, RHOA, RHOT1, RHOT2, RIF1, RIMS1, RINT1, RIPK3, RMND1, RNH1, RNPEP, RORC, RPA1, RPAP3, RPL10, RPL10A, RPL11, RPL12, RPL13, RPL14, RPL15, RPL17, RPL18, RPL18A,
RPL19, RPL21, RPL22, RPL23, RPL23A, RPL24, RPL26, RPL27, RPL27A, RPL28, RPL29, RPL3, RPL30, RPL31, RPL32, RPL35, RPL35A, RPL36, RPL38, RPL4, RPL5, RPL6, RPL7, RPL7A, RPL8,
RPLP0, RPLP2, RPN1, RPS10, RPS11, RPS12, RPS13, RPS14, RPS15A, RPS16, RPS18, RPS19, RPS2, RPS20, RPS21, RPS23, RPS25, RPS26, RPS27, RPS27L, RPS28, RPS3, RPS3A, RPS4X, RPS5,
RPS6, RPS6KA1, RPS6KA2, RPS6KA3, RPS6KA5, RPS8, RPS9, RPSA, RRAS2, RRM1, RRP1B, RSF1, RSL1D1, RSU1, RTCB, RTN3, RTRAF, RUVBL1, RUVBL2, RYR2, S100A6, S100A7, S100A8, SACM1L, SAFB2,
SAPCD2, SAR1A, SAR1B, SART3, SASS6, SCAMP1, SCAMP2, SCAMP3, SCAP, SCARB2, SCCPDH, SCFD1, SCFD2, SCIN, SCP2, SCRIB, SCYL1, SDCBP, SDF4, SDHA, SDHB, SEC22B, SEC23A, SEC23B, SEC24C,
SEC31A, SEC61A1, SEC61B, SEC63, SEL1L, SEPTIN10, SEPTIN11, SEPTIN14, SEPTIN2, SEPTIN7, SEPTIN8, SEPTIN9, SERBP1, SERPINB3, SERPINB4, SERPINB8, SERPINH1, SET, SF1, SF3A1, SF3B3, SFPQ, SFT2D3, SFXN3, SGK3,
SH2D4A, SH3BP1, SHB, SHC1, SHMT2, SHOC2, SIGMAR1, SIRT7, SKIC3, SKIC8, SKP1, SLC1A5, SLC25A12, SLC25A13, SLC25A24, SLC25A3, SLC25A33, SLC25A4, SLC25A5, SLC2A1, SLC30A9, SLC3A2, SLC7A5, SLIRP, SMAD2,
SMAD4, SMAD6, SMARCA4, SMARCA5, SMARCB1, SMC1A, SMC2, SMC3, SMC4, SMU1, SMURF1, SMURF2, SNAP23, SNAP29, SND1, SNF8, SNPH, SNRNP200, SNRNP70, SNRPA1, SNRPD1, SNRPD2, SNRPF, SNU13, SNX1,
SNX12, SNX13, SNX14, SNX2, SNX3, SNX4, SNX5, SOS1, SPECC1, SPECC1L, SPRR2E, SPTAN1, SPTBN1, SQOR, SRI, SRM, SRP14, SRP9, SRPRA, SRSF1, SRSF10, SRSF6, SRSF9, SSBP1, SSRP1,
STAG1, STAM, STAMBPL1, STARD10, STARD5, STAT1, STAT3, STAT5B, STEAP3, STIP1, STMN1, STOM, STOML2, STON2, STX12, STX16, STX17, STX18, STX3, STX4, STX5, STXBP2, STXBP3, SUMO2, SUMO3,
SUN2, SUPT4H1, SURF4, SVIL, SWAP70, SYK, SYNCRIP, SYNE2, SYNJ2BP, SYNPO, TAF1, TAGLN2, TAOK2, TAP1, TAP2, TARDBP, TARS1, TBC1D15, TBC1D4, TCEAL1, TCERG1, TCOF1, TCP1, TEC, TECR,
TERF2, TFAM, TFRC, TGFBR1, THRAP3, TIA1, TIAL1, TICAM2, TIMM50, TJP1, TJP2, TLN1, TLN2, TLX1, TM9SF1, TMED1, TMED10, TMED2, TMED7, TMED9, TMEM33, TMOD3, TMPO, TNFAIP8, TNPO1,
TNPO2, TNRC6B, TOM1, TOMM34, TOP1, TOP2A, TOX4, TP53BP2, TPI1, TPM1, TPM2, TPP1, TPR, TPRN, TPX2, TRAP1, TRAPPC3, TRAPPC4, TRIM11, TRIM24, TRIM28, TRIP13, TRRAP, TSLIG3A, TSR1,
TTC9C, TTLL12, TUBA1A, TUBA1B, TUBA4A, TUBAL3, TUBB, TUBB1, TUBB3, TUBB4A, TUBB4B, TUBB6, TUBB8, TUFM, TXLNA, TXLNG, TXN, TYMS, U2AF2, UACA, UBA1, UBA52, UBA7, UBAP2L, UBB,
UBC, UBE2M, UBE2O, UBE3C, UBL5, UBR4, UBR5, UCHL3, UCK2, UGDH, UHRF1, ULK3, UNC93B1, UPF1, UQCRC2, URGCP, URI1, USE1, USH1C, USP11, USP15, USP34, USP7, USP8, USP9X,
UTP18, VAC14, VAMP3, VAMP7, VAMP8, VANGL1, VAPA, VAPB, VARS1, VASP, VAV2, VAV3, VCAM1, VCL, VCP, VDAC1, VDAC2, VIM, VIPAS39, VPS16, VPS18, VPS25, VPS26A, VPS28, VPS29,
VPS33A, VPS33B, VPS35, VPS36, VPS37B, VPS4A, VPS4B, VPS51, VTA1, VTI1A, WASF2, WASHC2A, WASHC5, WASL, WBP11, WDR1, WDR36, WDR5, WDR77, WDR82, WWP1, WWP2, XPO1, XPO4, XPO5,
XPO7, XPOT, XRCC4, XRCC5, XRCC6, YARS1, YBEY, YBX1, YBX3, YES1, YLPM1, YTHDF2, YWHAB, YWHAE, YWHAG, YWHAQ, YWHAZ, ZC3H4, ZFPL1, ZFYVE1, ZFYVE9, ZMPSTE24, ZRANB2, ZW10, ZWILCH,
ZWINT, ZYX

Gene set: PPP1CB
protein phosphatase 1, catalytic subunit, beta isozyme. The protein encoded by this gene is one of the three catalytic subunits of protein phosphatase 1 (PP1). PP1 is a serine/threonine specific protein phosphatase known to be involved in the regulation of a variety of cellular processes, such as cell division, glycogen metabolism, muscle contractility, protein synthesis, and HIV-1 viral transcription. Mouse studies suggest that PP1 functions as a suppressor of learning and memory. Two alternatively spliced transcript variants encoding distinct isoforms have been observed. [provided by RefSeq, Jul 2008] (NCBI Entrez Gene Database, 5500)
Link: http://www.ncbi.nlm.nih.gov/gene/5500
